# gastroschisis

Organism: Xenopus tropicalis
Source: Alliance of Genome Resources disease annotations
Evidence codes: IEA electronic annotation

A congenital defect with major fissure in the ABDOMINAL WALL lateral to, but not at, the UMBILICUS. This results in the extrusion of VISCERA. Unlike OMPHALOCELE, herniated structures in gastroschisis are not covered by a sac or PERITONEUM.

Associated genes (5):
- igf1r (insulin like growth factor 1 receptor): marker via orthology, IEA based on Igf1r (Rno)
- nos2 (nitric oxide synthase 2): marker via orthology, IEA based on Nos2 (Rno)
- add1 (adducin 1): implicated via orthology, IEA based on ADD1 (Hsa)
- lrp1 (LDL receptor related protein 1): implicated via orthology, IEA based on Lrp1 (Mmu)
- kit (KIT proto-oncogene receptor tyrosine kinase): marker via orthology, IEA based on Kit (Rno)

Identifier: DOID:11044
Synonyms: congenital fissure of the abdominal cavity; gastroschises
Parent terms: is a physical disorder; is a Abdominal Hernia; is a Musculoskeletal Abnormalities
